Relations of Homo sapiens RPL5 in MSigDB transcription factor motif sets, through Pathway Commons

RPL5 has its expression controlled by MAZ; NRF1.